Set: RAD23B
Organism: Homo sapiens
Source: Harmonizome dataset MSigDB Cancer Gene Co-expression Modules
Set type: co-expressed gene
Association: gene-gene associations by co-expression of genes across collections of microarray samples
Measurement: gene expression by microarray or RNA-seq
RAD23 homolog B (S. cerevisiae). The protein encoded by this gene is one of two human homologs of Saccharomyces cerevisiae Rad23, a protein involved in the nucleotide excision repair (NER). This protein was found to be a component of the protein complex that specifically complements the NER defect of xeroderma pigmentosum group C (XP-c) cell extracts in vitro. This protein was also shown to interact with, and elevate the nucleotide excision activity of 3-methyladenine-DNA glycosylase (MPG), which suggested a role in DNA damage recognition in base excision repair. This protein contains an N-terminal ubiquitin-like domain, which was reported to interact with 26S proteasome, and thus this protein may be involved in the ubiquitin mediated proteolytic pathway in cells. Alternative splicing results in multiple transcript variants encoding distinct isoforms. [provided by RefSeq, Sep 2011] (NCBI Entrez Gene Database, 5887)
Link: http://www.broadinstitute.org/gsea/msigdb/cards/MORF_RAD23B

Genes (179):
ADAR, ALG8, AP2S1, ARCN1, ARF3, ATOX1, ATP2A2, ATP5MF, ATP5PF, ATP6V1H, BAG5, BANF1, BCAP31, BUD31, BZW1, C6orf62, CANX, CFDP1, CLN3, CNBP, CNIH1, COA1, COG4, COIL, COPB2,
COPS5, COX4I1, COX5A, CRK, CSNK2B, CYC1, CYCS, DAP, DCTN2, DDX1, DLD, DNPEP, DPM1, DYNC1I2, EBAG9, EIF2B2, EIF2B4, EIF4E2, EIF5, ELOB, ELOC, ENSA, ETFA, FAM120A, FAM20B,
FBXW11, G3BP1, GATD3, GGCT, GMFB, GSPT1, HARS2, HAT1, HNRNPA3, HNRNPAB, HSBP1, HSPA4, HSPA9, KARS1, KHDRBS1, KIF2A, KPNA2, LSM3, LSS, LYPLA1, MAD2L1BP, MAML1, MAPK6, MBD4, MDH1,
MORF4L2, MTA1, MTDH, MYL12B, NDUFAB1, NDUFS1, NEDD8, NSDHL, PARG, PDAP1, PDCD6, PEX11B, PGRMC1, POLR2I, POP5, PPP1CA, PPP1R7, PPP2R1A, PPP2R2A, PPP6C, PRDX3, PRKAR1A, PRMT1, PRPSAP1, PSMA2,
PSMA3, PSMB2, PSMB4, PSMB5, PSMB6, PSMC1, PSMC2, PSMC3, PSMC4, PSMC6, PSMD7, PSMD8, PSMD9, PTPA, RAB1A, RAB5A, RAB9A, RAC1, RAD21, RAD23B, RARS1, RER1, RFK, RNF6, RPA1,
RPL36AL, RPP38, RUSC1, SARS1, SART3, SDHA, SDHC, SEC13, SEC61G, SEM1, SEPHS2, SET, SF3B2, SHMT1, SKP1, SLC25A1, SMG7, SNRPG, SOD1, SP3, SPCS2, SPTLC1, SRP19, SRP9, SSBP1,
STOML2, SUMO1, SYPL1, TBCA, TMBIM6, TMED2, TMEM106C, TMEM147, TMEM97, TOP1P2, TPGS2, TRAPPC3, TUG1, UBA1, UBAP2L, UBE4A, UBR5, UNG, URI1, URM1, USP10, UTP18, VCP, VPS72, VTI1B,
XPC, YWHAB, YWHAE, ZZZ3
